# 17-hydroxyprogesterone 21-hydroxylase activity

Organism: Sus scrofa
Source: Gene Ontology annotations
Aspect: molecular function
Evidence codes: IEA electronic annotation; ISS sequence or structural similarity

Catalysis of the reaction: 17alpha-hydroxyprogesterone + O2 + reduced [NADPH--hemoprotein reductase] = 11-deoxycortisol + H+ + H2O + oxidized [NADPH--hemoprotein reductase].

Genes annotated directly (1):
- CYP21A1 (cytochrome P450 family 21 subfamily A member 1): enables, ISS; IEA

Identifier: GO:0103069
Parent terms: is a steroid 21-monooxygenase activity
